Gene class: Cell line expression cluster 22: Non-specific - mRNA splicing & Cell cycle
Species: Homo sapiens
Database: Human Protein Atlas

Genes (413):
AASDH, ABCE1, ABHD18, ACOX3, ADD1, ADH5, AFF4, AFG2A, AGGF1, AIMP1, AK6, ANAPC4, ANKHD1, ANKHD1-EIF4EBP3, ANKRD17, AP1AR, AP3B1, AP3S1, APC, APOBEC3B, ARFIP1, ATG10, ATG12, ATP5ME, ATP6V0E1,
B4GALT7, BARD1, BBS7, BLOC1S4, BLTP1, BNIP1, BOD1, BOD1L1, BRD8, BUB1, C4orf33, C4orf46, C5orf24, CANX, CARNMT1, CCNA2, CCNB1, CCNG2, CCNH, CCNI, CDC23, CDC25C, CDKL3, CENPA, CENPC,
CENPE, CENPH, CENPK, CENPU, CEP120, CEP135, CEP20, CETN3, CFAP97, CHD1, CLCN3, CLINT1, CLK4, CLOCK, CNOT6, CNOT8, COMMD10, COMMD8, COPS4, COQ2, COX18, COX7C, CPSF6, CSNK1A1, CSNK1G3,
CTBP1, CTNNA1, CWC27, CYP4V2, DBN1, DCAF16, DCP2, DCTN4, DDX41, DDX46, DELE1, DGKQ, DHX15, DHX29, DIMT1, DMC1, DMXL1, DNAJC18, DTWD2, EIF4E, ELF2, ELL2, ELMOD2, ENOPH1, ERBIN,
ETF1, ETFDH, EXOC1, EXOSC9, FAF2, FAM114A2, FAM13B, FAM193A, FAM216A, FAM53C, FBXL5, FBXO38, FBXW11, FCHSD1, FER, FIP1L1, FNIP1, FRG1, FUS, G3BP1, G3BP2, GAK, GAR1, GEMIN5, GFM2,
GIN1, GNPDA1, GNPDA2, GPBP1, GRPEL1, GRSF1, GSTCD, GUF1, H2AZ1, HADH, HARS1, HARS2, HAUS3, HDAC3, HELQ, HEMK2, HINT1, HJURP, HK2, HMGB2, HMGXB3, HMMR, HNRNPA0, HNRNPAB, HNRNPD,
HNRNPDL, HNRNPH1, HNRNPL, HNRNPM, HNRNPU, HOMER1, HPF1, HSD17B4, HSPA4, HSPA4L, HSPA8, HSPA9, HTT, IGIP, IK, ING2, INTS12, ITGB3BP, JADE2, KANSL3, KDM3B, KGD4, KHDRBS1, KIAA0232, KIAA1191,
KIF18A, KIF20A, KIF2A, LARP1, LARP7, LARS1, LCORL, LETM1, LMNB1, LNPEP, LRPAP1, LSM11, LSM6, LYAR, LYRM7, LYSMD3, MAD2L1, MAEA, MAPK9, MAT2B, MATR3, MBLAC2, ME2, MED28, MED7,
MELK, METAP1, METTL14, METTL25, MFAP3, MFSD8, MIER3, MOCS2, MRFAP1, MRFAP1L1, MRFAP1L2, MRPL1, MRPL22, MRPS18C, MRPS27, MSH3, MTHFD2L, MTREX, MTX3, MXD3, MXD4, MYC, NAA15, NAF1, NCAPG,
NCAPH, NDC80, NDFIP1, NDUFA2, NDUFAF2, NDUFS4, NEK1, NELFA, NFXL1, NHP2, NOAZFP, NOCT, NOP14, NOP16, NOPCHAP1, NPM1, NSD1, NUDCD2, NUDT6, NUDT9, NUP54, OCIAD1, OTUD4, PACRGL, PAICS,
PAIP2, PANK3, PCBD2, PCGF3, PDS5A, PELO, PFDN1, PGGT1B, PGM2, PHAX, PI4K2B, PIGG, PIGY, PJA2, PLA2G12A, PLK4, POC5, POLR2B, PPAT, PPP2CA, PRELID1, PRIMPOL, PRMT9, PTCD2, PTMA,
PTTG1, PURA, PWWP2A, PYURF, RAB24, RAB33B, RAD50, RAP1GDS1, RAPGEF6, RARS1, RBM12, RBM14, RBM22, RBM27, RBM27-POU4F3, RBM39, RBMX, RBPJ, RCHY1, REST, RFC1, RIOK2, RMND5B, RNF14, RNF145,
RNF4, RNF44, RPL26L1, RRM2, RUFY1, RUMY2, RWDD4, SAP30L, SAR1B, SCLT1, SCOC, SDAD1, SEC24B, SEC31A, SEPSECS, SEPTIN8, SERF1B, SETD9, SFPQ, SFXN1, SHLD3, SIMC1, SKIC3, SKP1, SLAIN2,
SLBP, SLC10A7, SLC25A46, SLC30A5, SLC30A9, SLC35A4, SLU7, SMAD5, SMARCA5, SMARCAD1, SMIM15, SMN2, SNX2, SPATA24, SPC25, SPDL1, SRA1, SREK1IP1, SRFBP1, SRP19, SRP72, SRSF1, SRSF10, SRSF2, SRSF3,
SRSF7, TACC3, TADA2B, TAF7, TBC1D9B, TBCA, TCERG1, TCOF1, TENT2, TET2, THAP6, THOC3, TIGD6, TMA16, TMED7, TMED7-TICAM2, TMEM128, TMEM129, TMEM165, TMEM167A, TMEM175, TMEM184C, TMEM192, TMEM33, TRAPPC11,
TRAPPC13, TRIM23, TRIM41, TRIM52, TRMT10A, TRMT44, TSPAN17, TTC1, UBE2B, UBE2D2, UBE2K, UBLCP1, UBTD2, UFSP2, UIMC1, UQCRQ, USO1, UVSSA, VDAC1, WDR1, WDR36, WDR41, WDR55, XRCC4, XTBD1,
YTHDC1, YTHDC2, ZBED11, ZBED8, ZBTB49, ZCCHC10, ZCCHC4, ZCCHC9, ZFP62, ZMAT2, ZNF207, ZNF346, ZNF721
